Organism: Homo sapiens
Source: Enrichr library Rummagene transcription factors
Set type: gene sets mined from supplementary tables of open-access papers
Resource: https://rummagene.com/

Genes (23):
- TBP (TATA-box binding protein)
- PIN1 (peptidylprolyl cis/trans isomerase, NIMA-interacting 1)
- H2AX (H2A.X variant histone)
- HDAC1 (histone deacetylase 1)
- STAT5B (signal transducer and activator of transcription 5B)
- FEN1 (flap structure-specific endonuclease 1)
- ERCC3 (ERCC excision repair 3, TFIIH core complex helicase subunit)
- E2F1 (E2F transcription factor 1)
- UBE2I (ubiquitin conjugating enzyme E2 I)
- BCL2 (BCL2 apoptosis regulator)
- RAD51 (RAD51 recombinase)
- TP53BP1 (tumor protein p53 binding protein 1)
- LMNB1 (lamin B1)
- PARP1 (poly(ADP-ribose) polymerase 1)
- FOXM1 (forkhead box M1)
- HSP90AA4P (heat shock protein 90 alpha family class A member 4, pseudogene)
- GDF11 (growth differentiation factor 11)
- SIN3A (SIN3 transcription regulator family member A)
- BLM (BLM RecQ like helicase)
- HSP90AA1 (heat shock protein 90 alpha family class A member 1)
- TOP2A (DNA topoisomerase II alpha)
- ERCC4 (ERCC excision repair 4, endonuclease catalytic subunit)
- SIRT1 (sirtuin 1)

Set: PMC6283862-41388 2018 370 MOESM14 ESM.xlsx-KLF4 related-KLF4 KLF4
Study: PMC6283862
